GO term: histidine-tRNA ligase activity
Species: Dictyostelium discoideum
Database: Gene Ontology annotations
Description: Catalysis of the reaction: ATP + L-histidine + tRNA(His) = AMP + diphosphate + L-histidyl-tRNA(His).
Identifier: GO:0004821
Synonyms: histidyl-tRNA synthetase activity
Parent terms: is a aminoacyl-tRNA ligase activity
Aspect: molecular function
Evidence codes: IBA biological aspect of ancestor; IEA electronic annotation; ISS sequence or structural similarity

Genes annotated directly (2):
- hisS (histidine-tRNA ligase): enables, IEA; IBA
- mhisS (histidine-tRNA ligase): enables, IEA; ISS; IBA
